# ubiquitin conjugating enzyme activity

Organism: Danio rerio
Source: Gene Ontology annotations
Aspect: molecular function
Evidence codes: IBA biological aspect of ancestor; IEA electronic annotation

Isoenergetic transfer of ubiquitin from one protein to another via the reaction X-ubiquitin + Y = Y-ubiquitin + X, where both the X-ubiquitin and Y-ubiquitin linkages are thioester bonds between the C-terminal glycine of ubiquitin and a sulfhydryl side group of a cysteine residue.

Genes annotated directly (1):
- aktip (akt interacting protein): enables, IBA

Genes annotated directly: enables, IEA; IBA (9):
ube2wa ube2ql1 ube2t ube2z ube2l3b ube2s ube2q2 ube2wb ube2e3

Genes annotated directly: enables, IEA (4):
birc6, ube2c, ube2o, ube2q1

Identifier: GO:0061631
Parent terms: is a ubiquitin-protein transferase activity; is a ubiquitin-like protein conjugating enzyme activity
